Set: 16473350-Table2
Species: Homo sapiens
Database: Harmonizome dataset GeneSigDB Published Gene Signatures
Study: PMID:16473350
Link: http://genesigdb.org/genesigdb/signaturedetail.jsp?signatureId=16473350-Table2
Set type: PubMedID
Association: gene-PubMedID associations by PubMedID of publication reporting gene signature
Measurement: association by data aggregation

Genes (12):
DAB1, SLC10A4, TMCC3, EPHA5, ELOVL3, TOX2, KCNIP4, LRRC3B, SLC2A13, CBLN2, CNTN1, B4GALT6
